Organism: Homo sapiens
Source: Alliance of Genome Resources disease annotations
Evidence codes: IAGP association of genotype and phenotype

Associated genes (1):
- SEL1L (SEL1L adaptor subunit of SYVN1 ubiquitin ligase): implicated, IAGP

Disease: progressive ataxia absent speech neurodevelopmental disorder with poor growth and dysmorphic facies
A syndrome characterized by dysmorphic facies, delayed motor development with ataxic or spastic gait, impaired intellectual development with absent speech, and poor overall growth, including microcephaly and short stature,  that has material basis in homozygous mutation in the SEL1L gene on chromosome 14q31.
Identifier: DOID:0070813
Synonyms: NEDGSAF
Parent terms: is a autosomal recessive disease; is a syndrome; is a Facies; is a Ataxia; is a speech disorder
